# RNA polymerase II promoter clearance

Organism: Caenorhabditis elegans
Source: Gene Ontology annotations
Aspect: biological process
Evidence codes: IDA direct assay

A process that mediates the transition from the initiation to the elongation phases of transcription by RNA polymerase II, generally including a conformational change from the initiation conformation to the elongation conformation. Promoter clearance often involves breaking contact with transcription factors involved only in the initiation phase and making contacts with elongation specific factors.

Genes annotated directly (1):
- T13F2.2 (Putative RNA polymerase II transcriptional coactivator): involved in, IDA PMID:25308091

Identifier: GO:0001111
Synonyms: promoter clearance from RNA polymerase II promoter; promoter escape from RNA polymerase II promoter; promoter-paused RNA polymerase II release
Parent terms: is a promoter clearance during DNA-templated transcription; part of transcription by RNA polymerase II
